Organism: Saccharomyces cerevisiae
Source: YeastEnrichr library GO Biological Process 2018
Set type: genes annotated to a Gene Ontology biological process

Genes (10):
SBA1, PXR1, STN1, TGS1, CDC13, EST1, HSP82, TBF1, CDC28, PIF1

Gene list: regulation of telomere maintenance via telomerase (GO:0032210)
